ER lumen protein retrieval receptor activity
Bos taurus, Gene Ontology annotations

Binding to an endoplasmic reticulum (ER) retention sequence, a short stretch of amino acids found in a protein that acts as a signal to retain the protein within the ER.

Identifier: GO:0046923
Synonyms: endoplasmic reticulum retention sequence binding
Parent terms: is a signal sequence receptor activity
Aspect: molecular function
Evidence codes: IBA biological aspect of ancestor; IEA electronic annotation; ISS sequence or structural similarity

Genes annotated directly (3):
- KDELR2 (KDEL endoplasmic reticulum protein retention receptor 2): enables, IEA; ISS; IBA
- KDELR1 (KDEL endoplasmic reticulum protein retention receptor 1): enables, IEA; ISS; IBA
- KDELR3 (KDEL endoplasmic reticulum protein retention receptor 3): enables, IEA
